Organism: Xenopus laevis
Source: Alliance of Genome Resources disease annotations
Evidence codes: IEA electronic annotation

Associated genes (1):
- dnali1.S (dynein axonemal light intermediate chain 1 S homeolog): implicated via orthology, IEA based on DNALI1 (Hsa)

Disease: spermatogenic failure 83
A spermatogenic failure characterized by asthenozoospermia and multiple flagella morphological defects due to loss in the inner dynein arms that has material basis in homozygous mutation in the DNALI1 gene on chromosome 1p34.3.
Identifier: DOID:0070582
Synonyms: SPGF83
Parent terms: is a autosomal recessive disease; is a spermatogenic failure; is a Asthenozoospermia
